color blindness
Homo sapiens, Rat Genome Database disease ontology annotations

A blindness that is characterized by the inability or decreased ability to see color, or perceive color differences, under normal lighting conditions.

Identifier: DOID:13399
Synonyms: color vision defect; color vision defects; color vision deficiency; colour blindnes; colour blindness; colour vision deficiency
Parent terms: is a blindness
Child terms with annotated genes: blue color blindness (1); red-green color blindness (1); red color blindness (1); achromatopsia (10)
Evidence codes: EXP inferred from experiment; IAGP association of genotype and phenotype

Genes annotated directly (10):
- ATF6 (activating transcription factor 6): EXP from CTD PMID:26029869
- BDNF (brain derived neurotrophic factor): susceptibility, IAGP PMID:21640793
- CNGA3 (cyclic nucleotide gated channel subunit alpha 3): EXP from CTD PMID:30418171; IAGP from ClinVar PMID:11536077; IAGP PMID:11536077
- CNGB3 (cyclic nucleotide gated channel subunit beta 3): EXP from CTD PMID:30418171 | susceptibility, IAGP PMID:10958649
- GNAT2 (G protein subunit alpha transducin 2): EXP from CTD PMID:12077706; IAGP PMID:12077706
- HCN1 (hyperpolarization activated cyclic nucleotide gated potassium channel 1): IAGP from ClinVar
- MT-ND1 (mitochondrially encoded NADH dehydrogenase 1): IAGP from ClinVar PMID:21144833
- MT-ND3 (mitochondrially encoded NADH dehydrogenase 3): IAGP from ClinVar
- NBAS (NBAS subunit of NRZ tethering complex): IAGP from ClinVar PMID:25741868
- PDE6H (phosphodiesterase 6H): EXP from CTD PMID:25739440

Further genes annotated to more specific terms (6):
CACNA1F, OPN1LW, CABP4, PDE6C, OPN1SW, OPN1MW
